Torsion dystonia
Homo sapiens, Enrichr library Rare Diseases AutoRIF Gene Lists

Set type: genes associated with a disease
Resource: https://amp.pharm.mssm.edu/geneshot/

Genes (131):
- ABL1 (ABL proto-oncogene 1, non-receptor tyrosine kinase)
- ABO (ABO, alpha 1-3-N-acetylgalactosaminyltransferase and alpha 1-3-galactosyltransferase)
- ADARB1 (adenosine deaminase RNA specific B1)
- AK1 (adenylate kinase 1)
- ALB (albumin)
- ANG (angiogenin)
- ANO3 (anoctamin 3)
- ARG2 (arginase 2)
- ATF4 (activating transcription factor 4)
- ATM (ATM serine/threonine kinase)
- ATP1A3 (ATPase Na+/K+ transporting subunit alpha 3)
- ATP2A2 (ATPase sarcoplasmic/endoplasmic reticulum Ca2+ transporting 2)
- ATP7A (ATPase copper transporting alpha)
- ATP7B (ATPase copper transporting beta)
- ATRX (ATRX chromatin remodeler)
- BCHE (butyrylcholinesterase)
- BCR (BCR activator of RhoGEF and GTPase)
- BRCA1 (BRCA1 DNA repair associated)
- BRCA2 (BRCA2 DNA repair associated)
- BTK (Bruton tyrosine kinase)
- C3 (complement C3)
- C5 (complement C5)
- CA1 (carbonic anhydrase 1)
- CA2 (carbonic anhydrase 2)
- CAD (carbamoyl-phosphate synthetase 2, aspartate transcarbamylase, and dihydroorotase)
- CARS1 (cysteinyl-tRNA synthetase 1)
- CCR5 (C-C motif chemokine receptor 5)
- CCS (copper chaperone for superoxide dismutase)
- CFTR (CF transmembrane conductance regulator)
- CIT (citron rho-interacting serine/threonine kinase)
- CIZ1 (CDKN1A interacting zinc finger protein 1)
- CLPB (ClpB family mitochondrial disaggregase)
- COIL (coilin)
- COMT (catechol-O-methyltransferase)
- DBH (dopamine beta-hydroxylase)
- DCN (decorin)
- DMD (dystrophin)
- DRD1 (dopamine receptor D1)
- DRD2 (dopamine receptor D2)
- DRD5 (dopamine receptor D5)
- DST (dystonin)
- ELP1 (elongator acetyltransferase complex subunit 1)
- EPB41L1 (erythrocyte membrane protein band 4.1 like 1)
- FRK (fyn related Src family tyrosine kinase)
- G6PD (glucose-6-phosphate dehydrogenase)
- GALC (galactosylceramidase)
- GCH1 (GTP cyclohydrolase 1)
- GK (glycerol kinase)
- GNAL (G protein subunit alpha L)
- GPI (glucose-6-phosphate isomerase)
- GRM5 (glutamate metabotropic receptor 5)
- GSN (gelsolin)
- GSR (glutathione-disulfide reductase)
- HLA-DRB1 (major histocompatibility complex, class II, DR beta 1)
- HSPA8 (heat shock protein family A (Hsp70) member 8)
- HTT (huntingtin)
- ITCH (itchy E3 ubiquitin protein ligase)
- KLC1 (kinesin light chain 1)
- KLHL14 (kelch like family member 14)
- LOX (lysyl oxidase)
- MAF (MAF bZIP transcription factor)
- MAK (male germ cell associated kinase)
- MALL (mal, T cell differentiation protein like)
- MARK2 (microtubule affinity regulating kinase 2)
- MARS1 (methionyl-tRNA synthetase 1)
- MGP (matrix Gla protein)
- MOS (MOS proto-oncogene, serine/threonine kinase)
- MTHFR (methylenetetrahydrofolate reductase)
- MYC (MYC proto-oncogene, bHLH transcription factor)
- NODAL (nodal growth differentiation factor)
- NSF (N-ethylmaleimide sensitive factor, vesicle fusing ATPase)
- NUCLEOLIN (nucleolin multifunctional protein)
- PCNA (proliferating cell nuclear antigen)
- PGD (phosphogluconate dehydrogenase)
- PIP (prolactin induced protein)
- PKD2 (polycystin 2, transient receptor potential cation channel)
- PKHD1 (PKHD1 ciliary IPT domain containing fibrocystin/polyductin)
- PLEC (plectin)
- POLI (DNA polymerase iota)
- POMC (proopiomelanocortin)
- POU3F4 (POU class 3 homeobox 4)
- PRKN (parkin RBR E3 ubiquitin protein ligase)
- PRKRA (protein activator of interferon induced protein kinase EIF2AK2)
- PRRT2 (proline rich transmembrane protein 2)
- PSAP (prosaposin)
- PSD (pleckstrin and Sec7 domain containing)
- PTF1A (pancreas associated transcription factor 1a)
- PTS (6-pyruvoyltetrahydropterin synthase)
- REN (renin)
- RHO (rhodopsin)
- RNASEH2B (ribonuclease H2 subunit B)
- RRM1 (ribonucleotide reductase catalytic subunit M1)
- SACS (sacsin molecular chaperone)
- SELENOS (selenoprotein S)
- SERAC1 (serine active site containing 1)
- SGCE (sarcoglycan epsilon)
- SLC18A2 (solute carrier family 18 member A2)
- SLC32A1 (solute carrier family 32 member 1)
- SLC6A2 (solute carrier family 6 member 2)
- SLC6A3 (solute carrier family 6 member 3)
- SLC6A4 (solute carrier family 6 member 4)
- SMAD2 (SMAD family member 2)
- SNAP25 (synaptosome associated protein 25)
- SNAPIN (SNAP associated protein)
- SNCA (synuclein alpha)
- SOD1 (superoxide dismutase 1)
- SST (somatostatin)
- STON2 (stonin 2)
- STRAP (serine/threonine kinase receptor associated protein)
- STS (steroid sulfatase)
- SYNE1 (spectrin repeat containing nuclear envelope protein 1)
- SYNE2 (spectrin repeat containing nuclear envelope protein 2)
- SYT1 (synaptotagmin 1)
- SYVN1 (synoviolin 1)
- TAF1 (TATA-box binding protein associated factor 1)
- TBP (TATA-box binding protein)
- TEC (tec protein tyrosine kinase)
- TF (transferrin)
- THAP1 (THAP domain containing 1)
- TOR1A (torsin family 1 member A)
- TOR1AIP1 (torsin 1A interacting protein 1)
- TOR1AIP2 (torsin 1A interacting protein 2)
- TOR1B (torsin family 1 member B)
- TOR2A (torsin family 2 member A)
- TREX1 (three prime repair exonuclease 1)
- TSC1 (TSC complex subunit 1)
- TUBB4A (tubulin beta 4A class IVa)
- UBC (ubiquitin C)
- VIM (vimentin)
- WWOX (WW domain containing oxidoreductase)
- XPA (XPA, DNA damage recognition and repair factor)
